acyl-lipid (n+3)-(Z)-desaturase (ferredoxin) activity
Arabidopsis thaliana, Gene Ontology annotations

Catalysis of the reaction: a (9Z)-octadecenoyl-containing glycerolipid + 2 H+ + O2 + 2 reduced [2Fe-2S]-[ferredoxin] = a (9Z,12Z)-octadecadienoyl-containing glycerolipid + 2 H2O + 2 oxidized [2Fe-2S]-[ferredoxin].

Identifier: GO:0102850
Synonyms: 1-18:1-2-16:0-phosphatidylglycerol omega-6 desaturase activity
Parent terms: is a oxidoreductase activity, acting on paired donors, with oxidation of a pair of donors resulting in the reduction of molecular oxygen to two molecules of water
Aspect: molecular function
Evidence codes: EXP inferred from experiment; IEA electronic annotation

Genes annotated directly (1):
- FAD6 (fatty acid desaturase 6): enables, EXP PMID:7846158; IEA
